Leydig cell tumor, benign
Homo sapiens, DisGeNET, all sources

UMLS: C0334409
Class: Neoplastic Process

Score below 0.1, mostly text-mined (18):
CYP19A1, NR5A1, INSL3, AR, DST, SCARB1, CD44, CYP2B6, EGFR, GPER1, IGF1, INHA, LHCGR, PPARA, TP53, PMPCA, SMUG1, DDX4
